GO term: cell-cell adhesion
Species: Dictyostelium discoideum
Database: Gene Ontology annotations
Description: The attachment of one cell to another cell via adhesion molecules.
Identifier: GO:0098609
Parent terms: is a cell adhesion
Child terms with annotated genes: homophilic cell-cell adhesion (1); heterophilic cell-cell adhesion (3); calcium-independent cell-cell adhesion (4); calcium-dependent cell-cell adhesion (7)
Aspect: biological process
Evidence codes: IBA biological aspect of ancestor; IDA direct assay; IEA electronic annotation; IGI genetic interaction; IMP mutant phenotype; TAS traceable author statement

Genes annotated directly (39):
- dscE (discoidin II): involved in, IDA (happens during sorocarp development) PMID:6345545; IBA; IEA
- dscC-2 (discoidin I, C chain and B chain): involved in, IDA (part of sorocarp development) PMID:6345545; IBA; IEA
- cf45-1 (component of the counting factor complex): acts upstream of or within, IMP PMID:12912898 | involved in, IBA; IEA
- tgrC1 (IPT/TIG domain-containing protein): involved in, IDA PMID:1577768; IBA
- csbA (contact site B protein): acts upstream of or within, IMP PMID:1821646
- DDB_G0274309 (discoidin-like protein): involved in, IBA; IEA
- dtfA (cell surface protein DTFA): acts upstream of or within, IMP PMID:9693138
- pspA (cell surface glycoprotein PsA precursor): involved in, IDA (part of slug development involved in sorocarp development) PMID:12468387
- cf50-2 (component of the counting factor complex): acts upstream of or within, IMP PMID:12117815 | involved in, IBA; IEA
- DDB_G0271806 (RapGAP/RanGAP domain-containing protein): acts upstream of or within, IMP PMID:19284976
- psaA (puromycin-sensitive aminopeptidase-like protein): acts upstream of or within, TAS PMID:15366765
- cln3 (Batten's disease protein Cln3 family protein): acts upstream of or within, IMP PMID:27669405
- napA (component of SCAR regulatory complex): acts upstream of or within, IMP PMID:16581519
- cadA (calcium-dependent cell adhesion molecule-1): involved in, IEA
- abpD (actin binding protein D): acts upstream of or within, IMP PMID:9700162
- cad3 (hypothetical protein): involved in, IEA
- dscC-1 (discoidin I, C chain and B chain): involved in, IDA (part of sorocarp development) PMID:6345545; IBA; IEA
- csaA (cell adhesion molecule): acts upstream of or within, IMP PMID:6191197 | involved in, IDA (part of aggregation involved in sorocarp development) PMID:3934167
- gnt2 (GlcNAc transferase): acts upstream of or within, IMP PMID:2580746 | involved in, IBA
- racF2 (Rho GTPase): acts upstream of or within, IMP PMID:16573737
- ifkA (GCN2 subfamily protein kinase): acts upstream of or within, IGI with ifkB PMID:17177855 | involved in, IEA
- DD7-1 (galactose-binding domain-containing protein): involved in, IBA; IEA
- ifkB (GCN2 subfamily protein kinase): acts upstream of or within, IGI with ifkA PMID:17177855 | involved in, IEA
- DDB_G0281803 (SAP DNA-binding domain-containing protein): acts upstream of or within, IMP PMID:23616924
- ctnB (hypothetical protein): acts upstream of or within, IMP PMID:11737154
- talA (hypothetical protein): acts upstream of or within, IMP PMID:9230077
- lrrA (leucine-rich repeat-containing protein): acts upstream of or within, IMP PMID:16051212
- dscD-2 (discoidin I, D chain): involved in, IDA (part of sorocarp development) PMID:6345545; IBA; IEA
- DDB_G0276439 (glycoside hydrolase family 25 protein): involved in, IBA; IEA
- ampA (adhesion modulation protein A): acts upstream of or within, IMP PMID:11884033
- dscD-1 (discoidin I, D chain): involved in, IDA (part of sorocarp development) PMID:6345545; IBA; IEA
- cf50-1 (component of the counting factor complex): acts upstream of or within, IMP PMID:12117815 | involved in, IBA; IEA
- cpnC (copine C): acts upstream of or within, IMP PMID:38378453
- dymB (dynamin B): acts upstream of or within, IMP PMID:21086149
- dscA-1 (discoidin I, A chain): involved in, IDA (part of sorocarp development) PMID:6345545; IBA; IEA
- DDB_G0270212 (galactose-binding domain-containing protein): involved in, IEA
- csbB (contact site B protein): acts upstream of or within, TAS PMID:1821646
- cap (cyclase associated protein): acts upstream of or within, IGI with acaA (part of sorocarp development) PMID:22239817
- dscA-2 (discoidin I, A chain): involved in, IDA (part of sorocarp development) PMID:6345545; IBA; IEA

Genes annotated directly: involved in, IBA (36):
tgrC4, DDB_G0284807, tgrS1, tgrO2, tgrR1, talB, tgrD1, tgrC5, tgrO1, frmA, tgrL1, tgrA1, tgrQ1, tgrI2, frmC, tgrH1, tgrA3, tgrA2, tgrA4, tgrR2, tgrI3, tgrK2, tgrA5, tgrC2, DDB_G0289561,
tgrC3, DDB_G0276051, tgrP1, tgrK1, tgrO4, DDB_G0280223, tgrG1, tgrO3, DDB_G0289747, DDB_G0278393, tgrI1

Further genes annotated to more specific terms (8):
cad2 gnt15 hd paxB rab8A rab8B tgrB1 triA
